# DNA binding

Organism: Candida dubliniensis CD36
Source: Gene Ontology annotations
Aspect: molecular function
Evidence codes: IEA electronic annotation

Any molecular function by which a gene product interacts selectively and non-covalently with DNA (deoxyribonucleic acid).

Genes annotated directly (2):
- CD36_45240 (DNA-directed RNA polymerase II core subunit): enables, IEA | contributes to, IEA
- RPB11 (DNA-directed RNA polymerase II core subunit): enables, IEA | contributes to, IEA

Genes annotated directly: enables, IEA (160):
CD36_43300, YOX1, HHF22, RAD1, CTA4, ISW2, HTA2, ROB1, CD36_16120, ORC4, HMI1, PZF1, MAC1, NTG1, ZCF25, RTF1, ZCF35, CD36_00950, MCM6, RFC4, RFC2, CD36_40450, HHF1, TBP1, RFC3,
FGR27, CD36_03060, CD36_35524, EFH1, ZCF13, CD36_86080, RAD18, CD36_03940, CD36_12810, CD36_05420, ZCF15, HHT1, CD36_06590, RFC5, REP1, MCM3, DAL81, NDT80, RFA2, LIG4, POB3, CD36_40320, PDS5, DPB2, CD36_32030,
DLH1, RPC40, REV3, HHT21, MRR2, POL1, CD36_81180, HHT2, CD36_09800, SWI4, CD36_60240, YBL053, CD36_42900, SPO11, ZCF24, ARO80, HTA3, CD36_60470, ZCF10, CTF1, HAP2, CD36_23130, CUP9, POL30, RAD3,
SUC1, PPR1, SEF1, CUP2, PUT3, HTA1, CD36_06970, POL3, RFC1, MBP1, RPA190, CD36_27960, RAP1, ASG1, RLM1, MRR1, SPT6, CD36_46530, ORC3, RPC10, FGR17, ADAEC, TOP2, RPO26, CD36_16700,
TAC1, CD36_44210, CDC54, RPO41, CTA7, RFA1, STB5, TERT, MCM2, TOP1, APN2, CD36_84980, RPA135, CAT8, RPC19, CD36_09110, CDC46, GRF10, CD36_30090, CD36_06980, APN1, CD36_29920, CD36_30900, CD36_61650, SWI1,
MTLALPHA2, ZCF38, CD36_15980, RFX1, HAP5, CD36_20300, ZCF29, CDC47, CD36_06840, SMC3, POL2, CAS1, RAD2, RFX2, SWI6, CD36_04970, RPC53, CD36_87540, MPH1, CSE4, CD36_12000, CD36_84700, CD36_28050, HYS2, CD36_29580,
EXO1, CD36_71920, TFG1, MCM1, CD36_71980, MBF1, CD36_80760, ZCF26, POL5, EFG1

Further genes annotated to more specific terms (54):
- CD36_52560 (uncharacterized protein)
- CD36_42680 (MutS family protein)
- GLN3 (nitrogen-responsive transcriptional regulator)
- HAP31 (Hap31p)
- RAD10 (Rad10p)
- CD36_45570 (deoxycytidyl transferase)
- SMC6 (DNA repair protein)
- MCD1 (kleisin alpha)
- SMC2 (condensin subunit)
- CD36_29420 (mismatch repair ATPase)
- CD36_13030 (ATP-dependent 3'-5' DNA helicase)
- CD36_17070 (uncharacterized protein)
- CD36_05790 (uncharacterized protein)
- CD36_35075 (uncharacterized protein)
- RAY38 (uncharacterized protein)
- TEN1 (Ten1p)
- SBP1 (Sbp1p)
- ASH1 (DNA-binding transcription repressor)
- CD36_28600 (uncharacterized protein)
- MTLALPHA1 (putative MTL alpha 1)
- PIF1 (DNA helicase)
- TBF1 (Tbf1p)
- SMC1 (cohesin subunit)
- SFL2 (Sfl2p)
- MLH1 (mismatch repair ATPase)
- CD36_41800 (transcription factor TFIIIC subunit)
- HCM1 (Hcm1p)
- SFU1 (Sfu1p)
- CD36_87570 (uncharacterized protein)
- MSH2 (mismatch repair ATPase)
- CD36_03070 (putative peptide hydrolase)
- YCS4 (condensin subunit)
- MSH4 (MutS family protein)
- FHL1 (Fhl1p)
- BRG1 (GATA-type transcription factor BRG1)
- FPG1 (Fpg1p)
- CD36_46680 (cohesin-loading factor complex subunit)
- OGG1 (8-oxoguanine glycosylase)
- TFC4 (transcription factor TFIIIC subunit)
- CD36_11000 (uncharacterized protein)
- MIS11 (trifunctional formate-tetrahydrofolate ligase/methenyltetrahydrofolate cyclohydrolase/methylenetetrahydrofolate dehydrogenase)
- SKN7 (kinase-regulated stress-responsive transcription factor)
- CD36_82950 (metalloendopeptidase)
- MSH6 (mismatch repair ATPase)
- CD36_16230 (uncharacterized protein)
- BRF1 (transcription factor TFIIIB subunit)
- CD36_28780 (DNA 5'-adenosine monophosphate hydrolase)
- PMS1 (ATP-binding mismatch repair protein)
- RAD32 (DNA-directed DNA polymerase eta)
- CAP1 (DNA-binding transcription factor)
- CD36_10240 (transcription factor TFIIIC subunit)
- CTA8 (stress-responsive transcription factor)
- BRN1 (condensin subunit)
- SMC4 (condensin subunit)

Identifier: GO:0003677
Parent terms: is a nucleic acid binding
Child terms with annotated genes: DNA secondary structure binding (4); damaged DNA binding (9); double-stranded DNA binding (31); single-stranded DNA binding (20); DNA binding, bending (2); chromatin DNA binding (5); sequence-specific DNA binding (30); G-quadruplex DNA binding (1); flap-structured DNA binding (2)
